Neoplasm Invasiveness
Homo sapiens, Harmonizome dataset HuGE Navigator Gene-Phenotype Associations

Set type: phenotype
Association: gene-phenotype associations by automated GWAS curation
Measurement: genetic association by text-mining

Genes (394):
ABCB1, ABCC2, ABCC4, ACVRL1, ADH1A, ADH1B, ADH1C, ADH4, ADH5, AKT1, ALDH2, ALK, ANK2, ANKRD55, APC, APEX1, AR, ARAF, ARID1A, ARMC2, ATM, AURKA, AXIN1, AXIN2, BCAS1,
BCL2, BICD1, BLM, BRAF, BRCA1, BRCA2, C2orf80, CAMK1D, CAPG, CASP8, CAV1, CAV2, CCL2, CCND1, CCND2, CCND3, CCNE1, CCNH, CCR2, CD226, CD24, CD28, CD83, CDH1, CDK2,
CDK4, CDKN1A, CDKN1B, CDKN2A, CDKN2B, CDKN2C, CDKN2D, CERS4, CHEK2, CHMP4C, CHST11, COL18A1, COL4A2, COMT, CREB5, CRP, CSNK1D, CSNK1E, CTLA4, CTNNA2, CTNNA3, CTNNB1, CXCL12, CXCL8, CXCR2,
CXCR4, CYP17A1, CYP19A1, CYP1A1, CYP1A2, CYP1B1, CYP2A6, CYP2C19, CYP2C8, CYP2E1, CYP3A4, CYP4B1, DDB1, DDB2, DIRAS3, DNMT3B, DOCK2, DPYD, EGF, EGFR, EHMT1, EHMT2, ELMO1, EMP3, ENG,
EPHX1, ERBB2, ERCC1, ERCC2, ERCC3, ERCC4, ERCC5, ERCC6, ERCC8, ESR1, ESR2, ESRRB, EZH2, FADS1, FADS2, FANCA, FANCC, FANCD2, FANCG, FAS, FASLG, FDFT1, FGFR2, FGFR3, FOXE1,
FOXP3, FRZB, FSTL1, GALNT18, GDNF, GNAS, GNRH1, GNRHR, GP1BA, GPX1, GSK3B, GSTA1, GSTM1, GSTM3, GSTO1, GSTO2, GSTP1, GSTT1, GSTZ1, H19, HIF1A, HLA-A, HLA-B, HLA-DPB1, HLA-DPB2,
HLA-DQA1, HLA-DQB1, HLA-DRB1, HLA-G, HMOX1, HNF1B, HP, HPN, HRAS, HSPA5, ID3, IDH1, IDO1, IFNG, IFNK, IGF1, IGF1R, IGFBP1, IGFBP3, IL10, IL10RA, IL12B, IL15, IL1A, IL1B,
IL1RN, IL2, IL23A, IL23R, IL2RA, IL4, IL6, IL6R, INSIG2, IRAG1, IRF4, IRS1, IRX4, ITGA2, ITGA6, ITGB3, KALRN, KDR, KIFAP3, KIT, KLK3, KRAS, LGALS1, LGALS9, LIG1,
LIG4, LSP1, LTA, LTBP1, LTBP2, LTBP4, LUM, MACROH2A2, MAP3K1, MAP3K8, MDM2, MDM4, MEN1, MET, MGMT, MIR146A, MIR196A2, MITF, MLH1, MLH3, MLLT10, MMP1, MMP12, MMP2, MMP3,
MMP7, MMP8, MMP9, MPG, MPO, MRE11, MSH2, MSH3, MSH6, MT-ND3, MTAP, MTHFD1, MTHFR, MTR, MTSS1, MUTYH, MYO3B, MYRF, NAT2, NKX2-1, NLK, NNMT, NOS3, NQO1, NRAS,
NRP1, NRP2, NXPH1, OGG1, PARP1, PCNA, PGR, PIK3CA, PINX1, PLA2G10, PLA2G6, PMS1, PMS2, PODXL, POLA1, POLB, POLD1, POLD2, POLD3, POLD4, POLE, POLE2, POLG, POLG2, POLH,
POLI, POLK, POLL, POLM, POLQ, POLR2A, POLR2B, POLR2C, POLR2D, POLR2E, POLR2F, POLR2G, POLR2H, POLR2I, POLR2J, POLR2K, POLR2L, POLRMT, POT1, PPP2R2B, PRDM2, PRKAG2, PRKDC, PSD3, PTCH1,
PTCH2, PTEN, PTPN3, PTPRJ, RAD23A, RAD23B, RAD51, RAD51C, RAD51L3-RFFL, RAD52, RAF1, RASA1, RB1, RECQL4, RET, REV3L, RFC1, RFC2, RFC3, RFC4, RFC5, RFX6, RGS4, RGS5, RHBDL2,
RNASE3, RPA1, RPA2, RPA3, RYR1, SERPINE1, SHANK3, SHH, SLC11A1, SLC2A1, SLC35A2, SLC39A6, SLC4A7, SLC5A8, SMAD1, SMAD2, SMAD3, SMAD4, SMAD5, SMAD6, SMAD7, SMO, SOD2, SORCS2, SPART,
STAT5A, STAT5B, SULT1A1, SULT1A2, SULT1C2, SYK, TDG, TERF2, TERT, TGFB1, TGFB2, TGFB3, TGFBR1, TGFBR2, TGFBR3, TIMP1, TIMP2, TLR4, TNF, TNFRSF10A, TOP2A, TOPBP1, TOX3, TP53, TP63,
TUB, TYMS, UGT1A1, UGT8, UNG, USP7, VDR, VEGFA, XPA, XPC, XRCC1, XRCC2, XRCC3, XRCC4, XRCC5, XRCC6, ZHX2, ZNF462, ZNF718
